GO term: D2 dopamine receptor binding
Species: Bos taurus
Database: Gene Ontology annotations
Description: Binding to a D2 dopamine receptor.
Identifier: GO:0031749
Parent terms: is a dopamine receptor binding
Aspect: molecular function
Evidence codes: IEA electronic annotation

Genes annotated directly (1):
- GNAI1 (G protein subunit alpha i1): enables, IEA
